# electron transport chain

Organism: Homo sapiens
Source: miEAA, miRPathDB GO Biological process mature

microRNAs (2):
hsa-let-7c-5p, hsa-miR-99a-5p
